# GO0014003 oligodendrocyte development

Organism: Mus musculus
Source: miEAA, miRWalk GO mature

microRNAs (15):
mmu-miR-210-3p, mmu-miR-425-5p, mmu-miR-206-3p, mmu-miR-362-5p, mmu-miR-124-3p, mmu-miR-219a-5p, mmu-miR-149-5p, mmu-miR-17-5p, mmu-miR-19b-3p, mmu-let-7b-5p, mmu-miR-181a-5p, mmu-miR-7b-5p, mmu-miR-223-3p, mmu-miR-15a-5p, mmu-miR-340-5p
